# TTF2

Organism: Homo sapiens
Source: miEAA, TransmiR Transcription factors precursor

microRNAs (1):
hsa-mir-7-3
